Gene set: MG-63
Species: Homo sapiens
Database: Harmonizome dataset Sanger Dependency Map Cancer Cell Line Proteomics
Description: cell line derived from Osteosarcoma Tumour (Cell Model Passports, SIDM00525)
Link: https://cellmodelpassports.sanger.ac.uk/passports/SIDM00525
Set type: cell line
Association: gene-cell line associations by differential expression of genes across cell lines
Measurement: protein expression by mass spectrometry

Higher abundance (99):
CDK5R2, CROCC, ZNF292, PCLO, RBPJ, MTOR, OSBPL9, TTTY16, SEMA3D, AFG2A, MOCS1, ASAP1, TTK, AIDA, MNAT1, KIF20A, HMCES, EIF4G2, TNS3, EHMT2, TECPR2, VASN, THOC1, UBN1, AARS2,
ASS1, DNMT1, HSD17B11, PUF60, MPG, TTC5, NFIX, QSER1, PCDHB4, C1orf198, PLTP, CREB5, FIP1L1, RPL34, DDX3Y, OGFOD1, DCAF13, SLC35B2, CSNK2A2, STAU1, CENPP, ERC1, VPS28, STX10, DSC2,
DHX8, NFIB, RPL36, PPID, HRCT1, MXRA8, MED19, ORC4, FTO, DLGAP5, KDM3B, POP1, BAK1, CDH26, PSIP1, BCAS3, ETFDH, UAP1, COL2A1, CDCA7L, CUL4B, COL6A1, TAF8, SORBS3, RPS4Y1,
NOL4, CFAP20, COG2, CLCC1, LOX, TRMT1, CDC42EP1, ATF7IP, RBM15, AMFR, SCRIB, NUP37, TSC2, PLIN2, LPAR1, CAAP1, WDR26, CD99, WAC, TRIP12, NOC4L, NEU1, SCG2, GMEB2

Lower abundance (95):
ACADS, ACOT13, AGPAT1, AIFM1, ALDH4A1, BCAP31, BDH2, BRCA2, CAB39, CD2AP, CDON, CEACAM1, CFAP47, CIP2A, CMTR1, COX4I1, COX6A1, CPSF2, CRCP, CYCS, DNM3, EMC6, EMID1, EML3, ERP29,
FCHSD2, FKBP5, FNBP1, FNBP4, FNTA, FUCA2, GIT1, GLRX5, GPD1, GTPBP10, HMGB3, HSD17B10, IRF3, ISOC1, IST1, IVD, L2HGDH, LBR, LONP1, MCAT, MDH2, MESTP4, MFN1, MRPL12, MT-ATP8,
MYO6, NAA20, NDUFAB1, NIPSNAP1, NUDT5, NUDT9, ORC2, PLS1, PNP, PPA2, PPIF, PRDX5, PTBP2, RMND1, RNF5, SLC25A1, SLC25A5, SNAP23, SNAPC4, SNRPE, STAM2, STIM1, SUZ12, TAOK3, TCTN3,
THYN1, TIMM8B, TKFC, TMED2, TMEM132A, TMUB1, TNFAIP8, TRIP4, TRMT61A, TTC27, TUB, TUBB2A, UBE3A, UBQLN2, UXT, VDAC2, WNT9A, ZC3HC1, ZCCHC9, ZWILCH
